Common hypergenes
Homo sapiens, Enrichr library Enrichr Users Contributed Lists 2020

Set type: gene lists contributed by users
Resource: https://maayanlab.cloud/Enrichr

Genes (100):
- ABCA12 (ATP binding cassette subfamily A member 12)
- AEBP1 (AE binding protein 1)
- ALKBH6 (alkB homolog 6, nucleotide demethylase)
- ANXA9 (annexin A9)
- ASPN (asporin)
- ATAD2 (ATPase family AAA domain containing 2)
- AURKA (aurora kinase A)
- BGN (biglycan)
- CAPN13 (calpain 13)
- CCDC92 (coiled-coil domain containing 92)
- CENPF (centromere protein F)
- CKS2 (CDC28 protein kinase regulatory subunit 2)
- COL10A1 (collagen type X alpha 1 chain)
- COL12A1 (collagen type XII alpha 1 chain)
- COL1A1 (collagen type I alpha 1 chain)
- COL1A2 (collagen type I alpha 2 chain)
- COL3A1 (collagen type III alpha 1 chain)
- COL5A1 (collagen type V alpha 1 chain)
- COL5A2 (collagen type V alpha 2 chain)
- COL6A3 (collagen type VI alpha 3 chain)
- COMP (cartilage oligomeric matrix protein)
- COPA (coat protein complex I subunit alpha)
- CRAT (carnitine O-acetyltransferase)
- CRIP1 (cysteine rich protein 1)
- CTHRC1 (collagen triple helix repeat containing 1)
- CTSD (cathepsin D)
- EGLN3 (egl-9 family hypoxia inducible factor 3)
- ERMP1 (endoplasmic reticulum metallopeptidase 1)
- ETNK2 (ethanolamine kinase 2)
- FAM114A1 (family with sequence similarity 114 member A1)
- FAP (fibroblast activation protein alpha)
- FASN (fatty acid synthase)
- FEM1C (fem-1 homolog C)
- FKBP4 (FKBP prolyl isomerase 4)
- FN1 (fibronectin 1)
- FSIP1 (fibrous sheath interacting protein 1)
- FSTL3 (follistatin like 3)
- GGH (gamma-glutamyl hydrolase)
- GINS1 (GINS complex subunit 1)
- GLUL (glutamate-ammonia ligase)
- GPRC5A (G protein-coupled receptor class C group 5 member A)
- GPX8 (glutathione peroxidase 8 (putative))
- GRB2 (growth factor receptor bound protein 2)
- HMGB3 (high mobility group box 3)
- HMMR (hyaluronan mediated motility receptor)
- HSPA4 (heat shock protein family A (Hsp70) member 4)
- HSPB1 (heat shock protein family B (small) member 1)
- IFI27 (interferon alpha inducible protein 27)
- IFI27L1 (interferon alpha inducible protein 27 like 1)
- IFI27L2 (interferon alpha inducible protein 27 like 2)
- IGFBP5 (insulin like growth factor binding protein 5)
- INAFM1 (InaF motif containing 1)
- INHBA (inhibin subunit beta A)
- IPPK (inositol-pentakisphosphate 2-kinase)
- KCNK15 (potassium two pore domain channel subfamily K member 15)
- LEF1 (lymphoid enhancer binding factor 1)
- LFNG (LFNG O-fucosylpeptide 3-beta-N-acetylglucosaminyltransferase)
- LMCD1 (LIM and cysteine rich domains 1)
- LTBP1 (latent transforming growth factor beta binding protein 1)
- LUM (lumican)
- MITD1 (microtubule interacting and trafficking domain containing 1)
- MMP11 (matrix metallopeptidase 11)
- MUC1 (mucin 1, cell surface associated)
- NAT1 (N-acetyltransferase 1)
- NAT2 (N-acetyltransferase 2)
- NUSAP1 (nucleolar and spindle associated protein 1)
- PARP14 (poly(ADP-ribose) polymerase family member 14)
- PIGC (phosphatidylinositol glycan anchor biosynthesis class C)
- PLOD2 (procollagen-lysine,2-oxoglutarate 5-dioxygenase 2)
- POLQ (DNA polymerase theta)
- POSTN (periostin)
- PRRT3 (proline rich transmembrane protein 3)
- RBM6 (RNA binding motif protein 6)
- RMI1 (RecQ mediated genome instability 1)
- RP2 (RP2 activator of ARL3 GTPase)
- S100A14 (S100 calcium binding protein A14)
- S100A7 (S100 calcium binding protein A7)
- S100A7A (S100 calcium binding protein A7A)
- S100A7P3 (S100 calcium binding protein A7 pseudogene 3)
- SCD (stearoyl-CoA desaturase)
- SEMA3B (semaphorin 3B)
- SFRP4 (secreted frizzled related protein 4)
- SLC35F2 (solute carrier family 35 member F2)
- SLC39A6 (solute carrier family 39 member 6)
- SRGAP2 (SLIT-ROBO Rho GTPase activating protein 2)
- STARD10 (StAR related lipid transfer domain containing 10)
- TBCE (tubulin folding cofactor E)
- TCF4 (transcription factor 4)
- TFF1 (trefoil factor 1)
- TK1 (thymidine kinase 1)
- TP53INP1 (tumor protein p53 inducible nuclear protein 1)
- TPM3 (tropomyosin 3)
- TPR (translocated promoter region, nuclear basket protein)
- TUBB3 (tubulin beta 3 class III)
- UBE2C (ubiquitin conjugating enzyme E2 C)
- UBE2T (ubiquitin conjugating enzyme E2 T)
- VPS37A (VPS37A subunit of ESCRT-I)
- WIPI1 (WD repeat domain, phosphoinositide interacting 1)
- ZG16B (zymogen granule protein 16B)
- ZWINT (ZW10 interacting kinetochore protein)
